Organism: Candida albicans SC5314
Source: Gene Ontology annotations
Aspect: molecular function
Evidence codes: IBA biological aspect of ancestor; IEA electronic annotation

Genes annotated directly (1):
- CDL1 (Cdl1p): enables, IEA

Genes annotated directly: enables, IBA (6):
- CAALFM_C202110CA (uncharacterized protein)
- DPB4 (DNA polymerase epsilon noncatalytic subunit)
- MED15 (Med15p)
- NPL6 (Npl6p)
- SSN6 (transcription regulator)
- TCC1 (Tcc1p)

Further genes annotated to more specific terms (8):
- CAALFM_C110920WA (transcription factor TFIIIC subunit)
- CAALFM_C401910WA (transcription factor TFIIIC subunit)
- CAALFM_C404510WA (transcription factor TFIIIC subunit)
- CSE4 (centromeric DNA-binding histone H3-like protein)
- HHO1 (histone)
- HHT1 (Hht1p)
- HHT21 (Hht21p)
- TFC4 (transcription factor TFIIIC subunit)

GO term: chromatin DNA binding
Binding to DNA that is assembled into chromatin.
Identifier: GO:0031490
Parent terms: is a DNA binding; is a chromatin binding
Child terms with annotated genes: nucleosomal DNA binding (4); chromatin insulator sequence binding (4)
